microRNA set: RNA polymerase II regulatory region sequence-specific DNA binding
Species: Homo sapiens
Database: miEAA, miRPathDB GO Molecular function mature

microRNAs (128):
hsa-let-7c-5p, hsa-let-7f-2-3p, hsa-miR-101-3p, hsa-miR-103a-3p, hsa-miR-106a-5p, hsa-miR-10a-3p, hsa-miR-10b-5p, hsa-miR-1179, hsa-miR-1185-1-3p, hsa-miR-1185-2-3p, hsa-miR-1207-5p, hsa-miR-1252-5p, hsa-miR-125a-5p, hsa-miR-125b-5p, hsa-miR-126-3p, hsa-miR-1277-5p, hsa-miR-128-3p, hsa-miR-130a-3p, hsa-miR-130b-3p, hsa-miR-133b, hsa-miR-135a-5p, hsa-miR-138-5p, hsa-miR-139-5p, hsa-miR-140-5p, hsa-miR-142-5p,
hsa-miR-144-3p, hsa-miR-145-5p, hsa-miR-149-5p, hsa-miR-155-5p, hsa-miR-15a-5p, hsa-miR-17-5p, hsa-miR-181a-5p, hsa-miR-182-5p, hsa-miR-185-5p, hsa-miR-18a-5p, hsa-miR-190a-3p, hsa-miR-191-5p, hsa-miR-196b-5p, hsa-miR-198, hsa-miR-199a-5p, hsa-miR-19a-3p, hsa-miR-19b-3p, hsa-miR-200a-3p, hsa-miR-200a-5p, hsa-miR-200b-3p, hsa-miR-200b-5p, hsa-miR-200c-3p, hsa-miR-203a-3p, hsa-miR-204-5p, hsa-miR-205-5p,
hsa-miR-206, hsa-miR-210-3p, hsa-miR-211-5p, hsa-miR-2115-3p, hsa-miR-214-3p, hsa-miR-218-5p, hsa-miR-22-3p, hsa-miR-223-3p, hsa-miR-2277-5p, hsa-miR-23a-3p, hsa-miR-27a-3p, hsa-miR-28-5p, hsa-miR-29a-3p, hsa-miR-29b-3p, hsa-miR-29c-3p, hsa-miR-300, hsa-miR-30b-5p, hsa-miR-30c-5p, hsa-miR-30d-5p, hsa-miR-31-5p, hsa-miR-3117-3p, hsa-miR-3177-3p, hsa-miR-3184-5p, hsa-miR-320c, hsa-miR-323a-3p,
hsa-miR-324-5p, hsa-miR-326, hsa-miR-33a-5p, hsa-miR-33b-5p, hsa-miR-346, hsa-miR-34a-5p, hsa-miR-34c-5p, hsa-miR-3680-3p, hsa-miR-3683, hsa-miR-3692-3p, hsa-miR-374a-5p, hsa-miR-378a-3p, hsa-miR-381-3p, hsa-miR-410-3p, hsa-miR-423-5p, hsa-miR-424-5p, hsa-miR-429, hsa-miR-4447, hsa-miR-4467, hsa-miR-4472, hsa-miR-449a, hsa-miR-4536-3p, hsa-miR-4708-3p, hsa-miR-4749-3p, hsa-miR-4755-5p,
hsa-miR-4763-3p, hsa-miR-485-3p, hsa-miR-488-5p, hsa-miR-5011-5p, hsa-miR-517b-3p, hsa-miR-519a-3p, hsa-miR-519b-3p, hsa-miR-519c-3p, hsa-miR-539-3p, hsa-miR-539-5p, hsa-miR-543, hsa-miR-548av-3p, hsa-miR-574-3p, hsa-miR-582-5p, hsa-miR-605-5p, hsa-miR-6512-5p, hsa-miR-652-3p, hsa-miR-655-3p, hsa-miR-671-5p, hsa-miR-6832-3p, hsa-miR-6835-3p, hsa-miR-6885-5p, hsa-miR-708-5p, hsa-miR-9-3p, hsa-miR-9-5p,
hsa-miR-92a-1-5p, hsa-miR-92a-2-5p, hsa-miR-98-3p
